Organism: Canis lupus familiaris
Source: Gene Ontology annotations
Aspect: molecular function
Evidence codes: IEA electronic annotation

Genes annotated directly (1):
- NIPBL: enables, IEA

GO term: cohesin loader activity
Facilitating a conformational change to load a cohesin complex around sister chromatids.
Identifier: GO:0061775
Synonyms: cohesin loading activity
Parent terms: is a catalytic activity, acting on DNA
